Organism: Sus scrofa
Source: Gene Ontology annotations
Aspect: molecular function
Evidence codes: IEA electronic annotation

Genes annotated directly: enables, IEA (17):
- P4HA2 (prolyl 4-hydroxylase subunit alpha 2)
- P4HTM (prolyl 4-hydroxylase, transmembrane)
- P4HA3 (prolyl 4-hydroxylase subunit alpha 3)
- PLOD3 (procollagen-lysine,2-oxoglutarate 5-dioxygenase 3)
- RAB4B (RAB4B, member RAS oncogene family)
- PLOD1 (procollagen-lysine,2-oxoglutarate 5-dioxygenase 1)
- EGLN3 (egl-9 family hypoxia inducible factor 3)
- PLOD2 (procollagen-lysine,2-oxoglutarate 5-dioxygenase 2)
- OGFOD2 (2-oxoglutarate and iron dependent oxygenase domain containing 2)
- OGFOD3 (2-oxoglutarate and iron dependent oxygenase domain containing 3)
- EGLN1 (egl-9 family hypoxia inducible factor 1)
- P3H1 (prolyl 3-hydroxylase 1)
- P4HA1 (prolyl 4-hydroxylase subunit alpha 1)
- P3H3 (prolyl 3-hydroxylase 3)
- PHYH (phytanoyl-CoA 2-hydroxylase)
- OGFOD1 (2-oxoglutarate and iron dependent oxygenase domain containing 1)
- P3H2 (prolyl 3-hydroxylase 2)

GO term: L-ascorbic acid binding
Binding to L-ascorbic acid, (2R)-2-[(1S)-1,2-dihydroxyethyl]-4-hydroxy-5-oxo-2,5-dihydrofuran-3-olate; L-ascorbic acid is vitamin C and has co-factor and anti-oxidant activities in many species.
Identifier: GO:0031418
Synonyms: L-ascorbate binding; vitamin C binding
Parent terms: is a vitamin binding; is a carboxylic acid binding; is a monosaccharide binding; is a heterocyclic compound binding
